JUN kinase kinase activity (GO:0008545)
Homo sapiens, miEAA, GO Annotations indirect mature

microRNAs (148):
hsa-let-7a-5p hsa-let-7b-5p hsa-let-7c-5p hsa-let-7d-5p hsa-let-7e-5p hsa-let-7f-2-3p hsa-let-7f-5p hsa-let-7g-5p hsa-let-7i-5p hsa-miR-10a-3p hsa-miR-1182 hsa-miR-1185-1-3p hsa-miR-1185-2-3p hsa-miR-1207-5p hsa-miR-125a-5p hsa-miR-125b-1-3p hsa-miR-1321 hsa-miR-138-5p hsa-miR-145-5p hsa-miR-149-3p hsa-miR-15b-5p hsa-miR-1827 hsa-miR-188-5p hsa-miR-1909-3p hsa-miR-1972
hsa-miR-198 hsa-miR-218-5p hsa-miR-2278 hsa-miR-24-3p hsa-miR-25-3p hsa-miR-26b-5p hsa-miR-27a-3p hsa-miR-3121-5p hsa-miR-3125 hsa-miR-3134 hsa-miR-3155a hsa-miR-3155b hsa-miR-3178 hsa-miR-3185 hsa-miR-32-5p hsa-miR-3614-5p hsa-miR-363-3p hsa-miR-3652 hsa-miR-367-3p hsa-miR-3688-3p hsa-miR-375-3p hsa-miR-3916 hsa-miR-3927-3p hsa-miR-3928-3p hsa-miR-3934-3p
hsa-miR-4261 hsa-miR-4270 hsa-miR-4299 hsa-miR-4311 hsa-miR-4325 hsa-miR-4430 hsa-miR-4433a-3p hsa-miR-4441 hsa-miR-4451 hsa-miR-4458 hsa-miR-4500 hsa-miR-4505 hsa-miR-4524a-3p hsa-miR-4534 hsa-miR-4650-5p hsa-miR-4691-5p hsa-miR-4711-5p hsa-miR-4723-5p hsa-miR-4728-5p hsa-miR-4732-5p hsa-miR-4739 hsa-miR-4756-5p hsa-miR-4763-3p hsa-miR-484 hsa-miR-493-3p
hsa-miR-5193 hsa-miR-5197-3p hsa-miR-520a-5p hsa-miR-525-5p hsa-miR-542-3p hsa-miR-548a-5p hsa-miR-548ab hsa-miR-548ad-5p hsa-miR-548ae-5p hsa-miR-548ak hsa-miR-548am-5p hsa-miR-548ap-5p hsa-miR-548aq-5p hsa-miR-548ar-5p hsa-miR-548as-5p hsa-miR-548au-5p hsa-miR-548ay-5p hsa-miR-548b-5p hsa-miR-548bb-5p hsa-miR-548c-5p hsa-miR-548d-5p hsa-miR-548h-5p hsa-miR-548i hsa-miR-548j-5p hsa-miR-548o-5p
hsa-miR-548w hsa-miR-548y hsa-miR-559 hsa-miR-5698 hsa-miR-5787 hsa-miR-6077 hsa-miR-635 hsa-miR-6499-5p hsa-miR-6510-5p hsa-miR-660-3p hsa-miR-6722-3p hsa-miR-6731-5p hsa-miR-6746-5p hsa-miR-6749-3p hsa-miR-6754-5p hsa-miR-6757-5p hsa-miR-6758-5p hsa-miR-6774-5p hsa-miR-6785-5p hsa-miR-6792-3p hsa-miR-6795-5p hsa-miR-6799-5p hsa-miR-6804-5p hsa-miR-6808-5p hsa-miR-6818-3p
hsa-miR-6825-5p hsa-miR-6831-5p hsa-miR-6842-3p hsa-miR-6853-5p hsa-miR-6856-5p hsa-miR-6859-5p hsa-miR-6870-5p hsa-miR-6873-5p hsa-miR-6883-5p hsa-miR-6887-5p hsa-miR-6893-5p hsa-miR-7111-5p hsa-miR-7152-3p hsa-miR-7703 hsa-miR-7855-5p hsa-miR-8080 hsa-miR-8082 hsa-miR-8085 hsa-miR-889-5p hsa-miR-92a-3p hsa-miR-92b-3p hsa-miR-940 hsa-miR-98-5p
